Relations of Homo sapiens CHMP7 in MSigDB transcription factor motif sets, through Pathway Commons

CHMP7 has its expression controlled by LEF1; SP1.